Organism: Mus musculus
Source: miEAA, GO Annotations indirect mature

microRNAs (16):
mmu-miR-350-3p, mmu-miR-291b-3p, mmu-miR-149-5p, mmu-miR-223-3p, mmu-miR-101b-3p, mmu-miR-27a-3p, mmu-miR-182-5p, mmu-miR-324-3p, mmu-miR-25-3p, mmu-miR-451a, mmu-miR-136-5p, mmu-miR-181a-5p, mmu-miR-669f-3p, mmu-miR-875-5p, mmu-miR-144-3p, mmu-miR-340-5p

microRNA set: positive regulation of protein targeting to mitochondrion (GO:1903955)
